microRNA set: chromosome passenger complex localization to kinetochore (GO:0072356)
Species: Homo sapiens
Database: miEAA, GO Annotations indirect mature

microRNAs (134):
hsa-miR-1-3p, hsa-miR-1226-3p, hsa-miR-124-3p, hsa-miR-1289, hsa-miR-1305, hsa-miR-148a-3p, hsa-miR-148b-3p, hsa-miR-152-3p, hsa-miR-153-5p, hsa-miR-182-5p, hsa-miR-1825, hsa-miR-191-5p, hsa-miR-192-5p, hsa-miR-196a-5p, hsa-miR-196b-5p, hsa-miR-210-3p, hsa-miR-22-3p, hsa-miR-2277-3p, hsa-miR-298, hsa-miR-29a-5p, hsa-miR-29c-3p, hsa-miR-302b-5p, hsa-miR-302c-5p, hsa-miR-3131, hsa-miR-3198,
hsa-miR-330-3p, hsa-miR-331-3p, hsa-miR-335-3p, hsa-miR-3622a-3p, hsa-miR-3622b-3p, hsa-miR-3648, hsa-miR-3688-3p, hsa-miR-3690, hsa-miR-3692-3p, hsa-miR-378a-3p, hsa-miR-378b, hsa-miR-378c, hsa-miR-378d, hsa-miR-378e, hsa-miR-378f, hsa-miR-378h, hsa-miR-378i, hsa-miR-3911, hsa-miR-3935, hsa-miR-3978, hsa-miR-422a, hsa-miR-424-3p, hsa-miR-4294, hsa-miR-4308, hsa-miR-4309,
hsa-miR-4422, hsa-miR-4520-2-3p, hsa-miR-4529-3p, hsa-miR-4535, hsa-miR-4635, hsa-miR-4668-5p, hsa-miR-4705, hsa-miR-4709-3p, hsa-miR-4713-5p, hsa-miR-4717-3p, hsa-miR-4776-5p, hsa-miR-4785, hsa-miR-4802-3p, hsa-miR-484, hsa-miR-492, hsa-miR-5093, hsa-miR-511-3p, hsa-miR-548a-5p, hsa-miR-548ab, hsa-miR-548ad-3p, hsa-miR-548ad-5p, hsa-miR-548ae-3p, hsa-miR-548ae-5p, hsa-miR-548ah-3p, hsa-miR-548aj-3p,
hsa-miR-548aj-5p, hsa-miR-548ak, hsa-miR-548am-3p, hsa-miR-548am-5p, hsa-miR-548ap-5p, hsa-miR-548aq-3p, hsa-miR-548aq-5p, hsa-miR-548ar-5p, hsa-miR-548as-5p, hsa-miR-548au-5p, hsa-miR-548av-5p, hsa-miR-548ay-5p, hsa-miR-548b-5p, hsa-miR-548bb-5p, hsa-miR-548c-5p, hsa-miR-548d-5p, hsa-miR-548f-5p, hsa-miR-548g-5p, hsa-miR-548h-5p, hsa-miR-548i, hsa-miR-548j-3p, hsa-miR-548j-5p, hsa-miR-548k, hsa-miR-548l, hsa-miR-548m,
hsa-miR-548o-5p, hsa-miR-548p, hsa-miR-548w, hsa-miR-548x-3p, hsa-miR-548x-5p, hsa-miR-548y, hsa-miR-5582-3p, hsa-miR-5589-3p, hsa-miR-559, hsa-miR-562, hsa-miR-5689, hsa-miR-5696, hsa-miR-579-3p, hsa-miR-615-3p, hsa-miR-629-3p, hsa-miR-6503-3p, hsa-miR-659-5p, hsa-miR-664b-3p, hsa-miR-6765-3p, hsa-miR-6801-3p, hsa-miR-6810-3p, hsa-miR-6821-3p, hsa-miR-6825-5p, hsa-miR-6861-3p, hsa-miR-6867-3p,
hsa-miR-6869-3p, hsa-miR-7-5p, hsa-miR-7847-3p, hsa-miR-7850-5p, hsa-miR-8054, hsa-miR-8083, hsa-miR-9-5p, hsa-miR-92a-3p, hsa-miR-96-3p
